Organism: Homo sapiens
Source: Enrichr library TRANSFAC and JASPAR PWMs
Set type: genes with a predicted binding motif of a transcription factor near the promoter
Resource: http://jaspar.genereg.net/html/DOWNLOAD/

Genes (1403):
CCDC112, SPR, NAB2, FBXO11, TMEM217, ERICH3, PEF1, RAB3IL1, LOC441617, KLF7, VILL, ZNF709, NOTCH4, GPSM3, MALT1, ARHGAP9, MCUB, FSHB, MMRN2, LRRK2, INSYN2B, ALS2CL, ANGPTL2, ZNF213, LTB,
EWSR1, MLLT6, PLEC, ARRDC4, MTCL2, TBC1D1, PLXNA2, B3GNT3, FOXA2, ZFR, RAP1GAP, IER3IP1, IL36RN, MMP7, DUSP2, FAM110A, PSG6, GRIK5, GPR173, L3MBTL4, CLMB, ICAM2, FGF13, MIR9-1HG, FOXG1,
PTGR3, GNAL, CD300LB, ARHGEF9, ZNF345, RPE, C6orf136, ELMO1, PLVAP, ABCB9, SHISA5, RPRML, SERPINA10, ATPAF1, LRRC73, ZNF512B, ALAS1, OSGIN1, DUX4L5, LTC4S, BANF1, PNPO, SNTG1, NRG1, AMOT,
UBQLN3, RABL3, ESYT1, NDUFB10, TIMELESS, PFDN5, ZNF563, HTRA2, PGAP6, ASPHD2, GEMIN7, KLHDC7A, PGGHG, SS18L2, TNNT3, ESCO2, NOB1, PAPLN, MRPS26, FAM3D, CACNA1A, CABP1, HRCT1, PLXNB2, SLC67A1,
HSPA2, GSTA4, PHGR1, ORC4, SORBS3, AKAP6, MAFG, PLCB2, SCN4A, BAGE2, PRAMEF13, SAXO6, MIER2, PRSS22, RPA2, TGFBR1, BIN2, HHIPL2, NRG2, ADAMTS5, TAFA3, RALGAPB, INHA, C15orf62, CANT1,
RAC2, GMFB, PKIA, PDK1, SST, JAML, MADD, CFAP119, LITAF, ARSL, ADCY6, TNS4, FOXJ1, NACA2, TEX101, PYROXD2, PPP4R3B, ANGPTL7, PRDM1, ITGA2B, CCL2, MARCHF10, FABP1, SLC45A3, MEST,
TLNRD1, ARFGEF2, PGM2, CSK, EIF3I, AMIGO2, ACAP1, TENM4, CEP63, KCTD15, POLD4, RIPK3, KLHL2, KLK13, EPHX3, DVL2, VSIR, SLC6A19, TSFM, SLC35C1, LGR5, UBTD2, ZPBP2, ITGA5, C1QTNF9,
CD207, COL7A1, ELAPOR2, HSFX2, ADGRB1, BICDL1, DCAF12L1, SERINC4, COG2, TNFSF11, PDLIM3, PRKAG2, MPV17, PFKFB3, KCNJ4, MBD5, YTHDF3, PHACTR3, SAA1, TGFA, TTC9, LCE2B, PSORS1C1, KCNB1, MAP2K3,
CSH2, ZNF627, CEP15, KANK2, RHOV, BMS1, SP3, CSF2RA, RPUSD1, CYGB, TNFSF13, BTC, SIGLEC15, ATP2B2, RBP3, FUT7, FIBP, TM6SF1, NFASC, EPS8L3, ITGB2, SERINC2, TIAM1, LINS1, OR2F1,
PWWP2B, ALDH3A1, TBXA2R, TSKU, ISCU, NPEPL1, TMEM240, PHAX, NAT14, SOCS2, ZSCAN2, SMOC1, LRRC8B, PSG11, GLI1, CTNND2, MRPL9, RHBDL1, PLXDC2, ATF5, IPO4, AGPAT5, TBC1D9, SPATA31F1, LY6D,
CFAP65, DAPP1, ELP2, RADIL, RGS10, TRPV1, CARMIL1, INPP5F, APLP2, AIRE, DNASE1L3, CTBP2, CA4, FGF4, PPP1R18, WDR88, USP9Y, AHCYL1, PLPPR1, KCNU1, RPL35A, GPM6A, CIAO1, CCL16, EOLA1,
PIK3R2, SAFB, BGN, BBC3, CXCL16, ZNF506, EBF2, TTC22, SYNPO, SP6, LUZP4, PDE2A, EXOC6, LRRC4B, ANGPT4, PDGFB, TBXT, SLC29A4, PLEKHG6, ZNF593, RABL2A, DAB1, PKD1L1, GRIN2A, ART5,
RGS4, PSG5, CLCF1, ZNF69, ZNF747, ZNF668, MMP24, PRRT2, MAP1B, P2RY10, BID, SNAI1, CAMP, GDF1, DNAJC3, TLX3, ANKK1, COX14, GRIN2B, MAGEA10, LIMK2, PCP4L1, PDE8B, ZNF567, USPL1,
TFF2, ALDH3B1, GCNT3, EPS15, AP1G2, APOH, GJB6, RNF138, GCK, RBMY1J, NOC2L, HOXC9, CCDC42, PTPN7, SEMA4B, KCNIP2, MYOCD, TNRC6A, OPHN1, CDX2, SHISAL1, ZDHHC2, CPNE8, NAA60, CYP11A1,
CLEC18B, AVPR2, FOXF2, ZNF710, CLDN7, NKX6-1, KLHDC1, MKI67, B3GNT7, TUBA1C, RIDA, JPH1, GZMA, AKT1, CTNNA3, PRSS3, ALK, FNDC4, RHOBTB2, CREB1, SELL, DDX6, CYTL1, PRR34, NETO1,
LCK, MAN2A1, RPS6KA1, EMILIN1, SPRED2, SPINT1, MYBPH, VSIG8, NFATC4, HAX1, CD59, IL17C, SLC37A1, CERK, BCAR1, HACD4, SEMA3F, TEX56P, SYT2, HMGCS2, NAV1, TMEM132A, SMAGP, CFTR, CHRNG,
SYT5, ATG3, ENOX2, SAMD4A, SETD1B, RPS6KA4, COCH, ZNF653, UBASH3B, USF2, NCCRP1, CENPM, GRM2, USP6NL, FBXO44, KCNJ10, EBF1, TM4SF1, KHNYN, TRAPPC3, PRKAR1A, FANCE, KRTAP17-1, ZNF564, SPRR2E,
DENR, TMEM147, PIK3AP1, GPR55, PSG9, KRT71, RLBP1, MTAP, WDR26, PRTFDC1, FAM20B, CACNB4, XPNPEP2, MAGEF1, LNX1, SOCS5, RHCE, FGF7, SIGLEC9, OLIG1, PATE4, ASIC3, CACNB1, GNB3, ADAMTSL2,
ZBTB20, GFI1B, RHD, TMEM40, NR2C2AP, TSPAN4, DAB2IP, DUX4L8, C4orf33, CCK, ZNF502, TAX1BP3, SEZ6L2, CDC42EP1, B3GNT1, NKX2-2, PHYHIP, AGGF1, SSH3, MSANTD4, LINC01600, CIB1, LOC401052, ZNF768, PAQR6,
MRPL10, TMEM106A, HSPA1B, ALOX12, POTEC, CAMK2G, ANTXR1, ZNF326, CRACD, GABRA2, SEC23IP, SCYL2, ATP2A3, VTA1, ZNF250, PFN4, F10, CD58, TLL1, GP9, FABP6, ACVRL1, TEX36, LSMEM1, MAGIX,
GRIK3, BAGE3, MYH7, PAXX, ASIC4, KCNE2, ATG12, GPSM1, MAP1LC3B2, KCNK3, ZNF451, ZNF527, GPN1, BBIP1, VWA1, CHIT1, ZBTB22, NUTM2A, DYNLL2, SLC1A4, TP53AIP1, RORC, LFNG, SRSF6, REEP5,
FCER1G, LGMN, FAM178B, ADH1C, RUNX1T1, FGF3, INO80E, VTCN1, GCSAML, RHO, USP46, COL18A1, CERS1, DTNB, TMEM45B, DLGAP4, PCSK5, AP5Z1, MAN1A2, LY6K, TPPP, FYN, CD27, CSMD2, MAP7,
ING3, CHST4, CTBP1, DMBT1, ABHD14B, ATPAF2, MAGEA2B, SLC12A7, MCEE, SPRED1, MTMR6, RAB26, FEV, CCDC68, NOL3, SFTPA1, RAB11FIP4, FARSB, LCE2C, ARID4A, AUTS2, PLCG1, OAS3, GPR4, SPMIP4,
PRDM7, DHRS13, ACTL9, INPP4B, PAK6-AS1, BAGE4, PAK6, CEP192, TMEM140, NANOS1, KLHL6, PITPNC1, LYG2, EHBP1L1, MAGEC2, GREB1, PCDH18, SH3BP2, ASAH1, CARMIL3, DNAJC14, PPP2CB, PHF2, C1orf94, B4GALT1,
NEXMIF, ACVR1, C20orf96, HOXA13, TNFSF8, DCAF5, SSH1, TRIM35, ZNF697, SULT1C2, TJAP1, CAMK2N1, HOXA2, CAPSL, F8, SUMO2, MAGEB1, SP110, PSTPIP1, PDCD4, PRAMEF1, DOK7, GRM4, ERAL1, ETS2,
PCED1B, PTPRE, VMA12, AGAP11, SPRR1A, LOC100533997, B4GALT6, FOXK1, SP7, NEK9, PALD1, UGT1A6, SLC15A3, CLSTN1, PCSK9, NPHP4, AAMP, SMG7, RUMY2, FAM163B, APCDD1, DMKN, KLF8, C9orf85, RUBCNL,
UPP1, NTN3, LRRC75B, TIMM22, SCMH1, HNRNPUL2, TUB, GALNTL6, CERS6, NCOR2, MZB1, ASAP2, SMUG1, GRK3, RTN4, RBMY1E, CAMK2B, RASGRP2, COL16A1, KRTAP4-11, YPEL4, S100A5, SERPINB8, NIPSNAP3B, CYP19A1,
HDDC2, FGF14, PCK2, RUSC1, CKM, ZC3H14, SPATA8, LY86, EDNRB, ATP1A4, TMEM181, AGPAT3, NUTM2D, AKTIP, KLK6, CEP112, FATE1, ZSCAN31, SH3BGRL3, CALML3, C11ORF48, CHRNB3, SFTA2, ASPHD1, SLC30A1,
AP2M1, ABTB1, CBX8, RNF11, PCBP1, ITGB7, SH3GL3, ZNF785, NLGN4X, ARHGAP40, ROM1, TMEM204, IRAG1, MRPL28, CORO1C, PCDH20, LGALS12, HOXB6, KCND1, MFAP2, C19orf25, BLCAP, DCTN3, ACADVL, ZNF366,
ECE1, PAPSS2, CFLAR, SH3KBP1, RNFT2, RHOJ, KIFC3, SPIDR, IL23A, IL22RA1, STON1, KCNK15, BLOC1S3, TAPT1, TEX26, MT2A, ZPR1, THSD1, PACSIN2, DNASE1, DGCR6L, LTBP3, NIPSNAP3A, FAM135B, BEND2,
AARSD1, KCNJ2, ACE, LIMS2, SPEF1, KLHL22, INTS9, KCNJ14, ENPP7, TNXB, KCNV1, FAM90A1, PRAMEF14, BFSP1, TIPARP, CCND2, MDK, CNP, TNFRSF10B, RAE1, PLEKHB1, SKIDA1, GOLGA6D, ESAM, HPCA,
EGR1, POLR2H, PDGFD, AGR3, TEKT4, CNDP2, FZD2, LRRC36, TREML2, RBMY1D, UBE2I, USP6, PILRA, BAGE, POU4F2, PLAU, C1QL4, ZNF606, TIGD2, GLRA4, NBAS, ADORA1, MARCO, CT55, LINC02870,
CORO2B, SLC34A2, DEFB4A, CCDC33, SCARF2, PRDM12, F7, ODF1, VAMP4, RING1, MDGA2, CNPY1, ITGB5, IL11, DMD, DIXDC1, DENND2D, SMIM20, SLC23A3, RUMY4, TLE3, IQSEC3, KDELR1, TMCO6, ROBO2,
GSTCD, ATP5MC2, BSN, P2RY6, CSDC2, OR51B2, DGKZ, DUSP15, ARMC3, CFAP45, ACOXL, DGAT2L6, SLC18A2, HMGN2, JADE2, DUX4L7, NLGN2, TRABD, TMEM50A, SEPTIN8, NDUFS2, SYNPR, UFM1, KLHDC9, DUX4L2,
NRXN3, MIF4GD, SYT1, GATD1, TIMM10, CT45A6, RAMP2, ASIC2, MBLAC1, CMIP, CYLD, NEURL2, CHAT, TP73, MAGEC1, FBXO24, LAYN, GAL3ST2, STON1-GTF2A1L, ATP8B3, UBL4B, ARHGAP23, LINC03040, WFDC12, DUX4L4,
MUC1, VSIG1, IRF5, PTK6, ABCA2, CIAO2B, RGCC, NDUFB5, EIF2B3, INAVA, AQP6, SLC43A1, CDH8, PTPRA, GP1BA, ACER2, OBSL1, PC, NPRL2, LCN6, SH2D4B, HNF1B, VGLL2, XKR7, MBP,
LIN28A, CXCR5, PCNX2, SH2D2A, POMT2, PDZK1, ATP1A1, CCDC154, ADM, GALNT3, CHI3L2, TAPBP, BLTP2, MRPL23, MTREX, CAMKV, POLR2L, POU2F3, ARHGAP25, MTRF1L, RTTN, POPDC2, ACTR3C, HOGA1, UCKL1,
SNAP47, PRRG3, CD300LD, SIGLEC12, ATOX1, MYADM, SLC25A11, ROBO4, HGD, P2RX1, SLC17A1, ADAMTS7, AEBP1, PSG3, RBMY1F, ATF6B, MLX, DRC5, AKIP1, SMO, AGA, EZR, RTP3, TIPE1, RMND5A,
PHYHD1, BMP4, SMARCD1, CAPN14, SLAMF8, SEC24D, PPARGC1B, CRTC2, SLC13A2, RNF32, MEPCE, BRD7, TCF23, CPLX2, MBD1, SLC6A12, PSIP1, ARHGAP18, FKBP5, AQP5, OTOS, WNT8A, KRTCAP2, RDH13, SNRNP40,
RBMY1B, CD209, NPC2, LPAR5, TBC1D5, CLDN5, MTCL1, CYB561, FIZ1, MTMR1, LOC100131801, POTED, FCRLB, DNASE2B, SWT1, UBE2A, CLEC11A, SLA, IFRD1, BPIFB1, SLC29A1, UTP4, SEMA4A, TMEM61, NKG7,
WWC2, FAM20C, PILRB, RCAN3, PHLDB1, UNC93B1, SLC6A9, CD69, FMO4, ZNF443, UNC80, STK38, CDK18, NRP1, VGF, TNFRSF14, ZNF662, TPM2, APCDD1L, POTEF, PPM1M, OR51M1, SHISAL2A, DSCAM, CNPPD1,
RNF167, DHFR, MYL10, DHRS3, ASGR2, GAK, ARHGEF10L, IL19, PNMA8A, CA7, ACTMAP, MZF1, PPP1R17, CD37, ACOT7, MYL7, BFSP2, MYOM3, CALR, ARPP21, ACAD8, RNF166, ABI3, SGK2, SLC14A2,
BTN2A1, PCDHA4, FBXL19, NADK, RRP1B, UTF1, CDIPT, ZNF799, LOC643008, SPESP1, ACRV1, FUCA1, KCNC1, COL11A2, GLP1R, VGLL4, SEMA5A, GPR35, YIPF3, MEF2C, CABLES2, PMFBP1, ADM5, ADD1, RDH16,
DYNLRB2, CLEC4F, TPM4, PPP1R9B, RETREG2, KCNQ1, AQP1, KCNQ3, GOT1, NME8, GOLGA6L10, ST3GAL1, AQP2, LRFN5, CSAG1, MAL, ZNF524, ERICH5, MXI1, BIN1, STX3, DGKH, DLG4, CDK5R2, SHISA2,
PTPN12, KRTAP5-5, RGS3, FRYL, SSC5D, ADAD2, C5orf46, IL12B, DUX4L6, NMRK2, STX1B, DDR1, ANKRD12, PXT1, HRH3, ING1, CDV3, MYH11, TSPO2, SREBF1, PARP8, RAB5B, KLHL17, MLST8, ATXN7L3,
TTLL9, INCA1, NOL8, LTF, NFE2, RNF139, ZNF823, PITX2, SCUBE3, EPN3, PCNA, ILDR1, GJA5, PGAM2, RSPH4A, ATP8A1, KCNK6, ALOX12B, UNC45B, YWHAZ, NR2F2, PSORS1C2, ABCB4, ZNF385A, ZFYVE27,
CCDC85B, TRIM9, DKK4, C3AR1, TRIP13, COTL1, IFT27, MYO1C, NUBPL, GABPB1, QPCT, BARHL2, RPL10L, MEOX2, CHRD, BMP7, PRCD, TBC1D17, TOGARAM2, IDS, TMEM164, MUC2, SDCBP2, TG, RAB4A,
SLC25A48, ANXA2, EYS, TM4SF5, ESRRG, NELFE, RPL38, SLC24A5, DBNDD2, KLHL38, LINC03122, CPO, AKR1B10, TOLLIP, SNX33, GLDN, CARD10, LTB4R2, CEBPE, GALE, IL18BP, VSX2, CARNS1, HJURP, NYNRIN,
TTPAL, ALCAM, RAD23A, ZNF71, AIF1, TRIM24, ZDBF2, POU4F1, SH3TC1, GLT8D2, RHOD, NAP1L5, NTN1, TGIF1, COL5A3, UNC13B, C5orf24, NTRK1, MAP7D3, HIBADH, TRIM69, TMC8, EVI5, CCDC25, GAREM2,
TCIRG1, FAM50A, NODAL, FFAR1, VWCE, RETNLB, CDSN, TCAF1, CLCN2, SLC44A3, RBBP8NL, DUX4L3, BTN2A2, SATB1, GARIN1B, RNF8, POU2F2, EOLA2, C1QL3, PTGS1, ASB2, PI4K2B, CDK19, FAAP100, DGKE,
TLX2, DNAJC17, SUSD2, TAB3, ERC2, GRM6, GNG3, MSMO1, EMX2, EVI5L, STARD3, FOXO4, PSME2, PRAC1, VPS13D, ZNF219, GAS6, KRTAP5-9, NFE2L1, OLFM1, SFT2D3, PNPLA3, PRKCA, ITGB1, STAU1,
F13B, CCAR2, CHD9, MAF, BLNK, SLC10A1, CRABP2, MAMDC2, CCT6B, RNASE11, DUX4, ADGRG3, KIRREL1, SMC4, OPCML, ART1, SOX1, FGF9, MTA1, RDH5, TMEM92, RNF183, ATP2A1, TRIOBP, TMC5,
BAIAP2, CPEB1, DNALI1, HSFX1, STARD8, SPRR3, JAKMIP1, ENO1, MRM1, MS4A6A, ZNF860, LRRN4CL, DEPDC5, IRGQ, SYS1, PRRX1, CDH7, CDH11, LIF, TRIP6, HAS2, TRIM39, GAL3ST3, MRC2, HMGA1,
CPXM2, HTR4, EEF1G, RUMY1, STN1, ADAMTS10, LRRC4, MEGF11, STRA6, CDK5RAP3, MRPL50, CDKN2C, DLX1, S100A8, TP53I3, GSN, COX11, CLDN18, C1QA, CLDN15, ODZ3, ALPP, MEIS2, ABO, COL1A1,
KRTAP4-8, BAGE5, TSPY2, GHRH, PRR14L, CDH24, RBMY1A1, DPYS, BHLHE40, ECEL1, CLEC3A, SGCZ, DHRS2, LRP8, PAX7, SLC47A2, TXNRD1, SPATA31E1, ESRP2, NXNL2, RNF24, CSF2RB, SLC6A1, SLC25A1, TBX4,
AFF3, KRT9, KRT82, RALY, LPP, TMC6, MAB21L3, STAT1, EIF4G2, ACMSD, NOX5, MLC1, PLXND1, HOXC8, PROC, EPCIP, STAT5A, BARHL1, GJB1, C17orf107, EMP1, SIGLEC10, CAPN3, SYBU, NR0B1,
IL3, CIMIP1, RFX4

Gene list: ETV4 (human)
